# synaptic vesicle priming

Organism: Rattus norvegicus
Source: Gene Ontology annotations
Aspect: biological process
Evidence codes: IBA biological aspect of ancestor; IDA direct assay; IEA electronic annotation; IMP mutant phenotype; ISO sequence orthology; ISS sequence or structural similarity

A process that converts synaptic vesicles to a state of competence for calcium triggered fusion with the active zone membrane by bringing the two membranes into very close proximity. Priming typically (but not always) occurs after docking (Jahn and Fasshauer, 2012). Primed vesicles are also capable of spontaneously fusing with the active zone membrane.

Genes annotated directly (8):
- Napa (NSF attachment protein alpha): involved in, IEA; ISO
- Unc13c (unc-13 homolog C): involved in, IMP PMID:22966208; IBA; IEA
- Snca (synuclein alpha): involved in, IBA; IEA; ISO
- Unc13b (unc-13 homolog B): acts upstream of or within, ISO | involved in, IMP PMID:22966208; ISS; IBA; IEA; 1 more
- Unc13a (unc-13 homolog A): acts upstream of or within, ISO | involved in, IDA PMID:21499244; IBA; IEA; ISO
- Cadps (calcium dependent secretion activator): acts upstream of or within, ISO | involved in, ISO
- Synj1 (synaptojanin 1): acts upstream of or within, ISO
- Cadps2 (calcium dependent secretion activator 2): acts upstream of or within, ISO | involved in, ISO

Genes annotated directly: involved in, ISO (6):
Stxbp1 Erc2 Efr3a Rph3a Erc1 Vamp1

Genes annotated directly: involved in, IBA (5):
Rims3, Snap23, Snap25, Snap29, Snap47

Genes annotated directly: involved in, IBA; ISO (4):
- Otof (otoferlin)
- Rims1 (regulating synaptic membrane exocytosis 1)
- Rims2 (regulating synaptic membrane exocytosis 2)
- Sv2a (synaptic vesicle glycoprotein 2a)

Identifier: GO:0016082
Parent terms: is a protein-containing complex assembly; is a exocytic process; part of synaptic vesicle exocytosis
